Organism: Homo sapiens
Source: Blood transcription modules (Li and others, 2014)

Genes (11):
- ALDH16A1 (aldehyde dehydrogenase 16 family member A1)
- CCDC85B (coiled-coil domain containing 85B)
- E4F1 (E4F transcription factor 1)
- FAAP100 (FA core complex associated protein 100)
- FAAP20 (FA core complex associated protein 20)
- FBXL15 (F-box and leucine rich repeat protein 15)
- MYG1 (MYG1 exonuclease)
- RASSF7 (Ras association domain family member 7)
- SSNA1 (SS nuclear autoantigen 1)
- TBL3 (transducin beta like 3)
- VPS51 (VPS51 subunit of GARP complex)

Module: TBA (M248)
